# Dorsal tegmental nucleus

Organism: Mus musculus
Source: Enrichr library Allen Brain Atlas
Set type: genes expressed above or below the brain average in a brain structure
Resource: http://www.brain-map.org/

Up-regulated or higher (396):
Abat Abcb8 Acaa2 Acad8 Acsl1 ADH1C Agr3 Ak7 Aknad1 Aldh4a1 Aldh5a1 Als2 Ankrd24 Ankrd34b Ankrd6 Apoe Aqp1 Aqp4 Arhgap12 Arhgef15 Armc2 Asb14 Ascc1 Atf7 Atg2b
Axl Bbx Bcam Bpifb2 Brca1 C14ORF166 C14ORF93 C16ORF90 C19ORF44 C1ORF189 C1ORF192 C1ORF228 C1qb C20ORF96 C22ORF23 C2ORF40 C4ORF17 Ca12 Ca14 Ca9 Cab39l Capn13 Capsl Carmil3 Castor2
Ccdc125 Ccdc78 Ccl28 Cct4 Cd164 Cd3e Cd74 Cd82 Cdh15 Cdh22 Cdh5 Cdhr4 Cds2 Cfap100 Chrna5 Chrna7 Clcc1 Clcn5 Cldn1 Cldn2 Cldn5 Clec4n Cnn3 Cntnap4 Cobll1
Col9a3 Colgalt1 Corin Crat Crip3 Crisp1 Gip Ctnna1 Ctnnal1 Cul4b Cxcr4 Dbh Ddx3y Decr2 Dgat1 Dgka Dgkq Dlec1 Dll1 Dnai3 Dnajc12 Dok2 Drc11 Dsg2 Dtna
Dynlrb2 Dynlt4 Ece2 Eci1 Efs Egflam Elovl6 Elovl7 Emx2 En1 Enkur Eogt Epas1 Epgn Ero1a Etfa Etfb Fabp1 Fads2 Fam107a Fam149a Fam161a Fam193a Fam76b Fbxl13
Fdft1 Fgd5 Fgfr3 Fign Folr1 Foxa2 Foxj1 Frmd4a Frmpd2 Gabra6 Gad1 Gad2 Gca Gcnt3 Gcsh Gdpd2 Get1 Gfral Ghrl Gjd4 Gltpd2 Gm2a Gng5 Got1l1 Gp1bb
Gpc5 Gpld1 Gpr149 Gpr171 Gpr62 Gpr63 Gpr65 Gprc5c Gpx3 Gtsf1 Hbegf Hdac10 Hdac3 Hdac6 Hephl1 Hnrnpa2b1 Hoxc9 Hsd17b12 Htr1a Hyal3 Icmt Idh2 Ift70b Ift81 Igfbp2
Igfbp7 Inpp5f Insig1 Ints8 Iqcf1 Irx4 Iscu Ism1 Itgb5 Itih3 Kcnj13 Kcnmb1 Kcp Kctd8 Kif26a Klf2 Klhl1 Klkb1 Krt18 Lamp3 Lax1 Lfng Lhfpl3 Lhx1 Limd1
Lonrf3 Loxl1 Lrrc36 Lrrc43 Lrrc46 Ltbp3 Maob Map4k2 Mapk15 Marchf8 Mastl Mccc1 Mecom Meig1 Mepe Mmp28 Mr1 Mrgprg Msx1 Mthfd2l Mvd Mybph Mycbpap Naa16 Nagpa
Nat8b-ps Nbr1 Nedd1 Nfkb1 Nfkbil1 Nhlh2 Nlrc4 Npm3 Npr2 Nsfl1c Nubp2 Oat Odad1 Odad2 Oit3 Opn3 Opn4 OR4C45 Or52d1 Osbpl1a Otor Otp Oxa1l P4htm Pank4
Paqr6 Parn Parp10 Pax3 Pax7 Pbxip1 Pcdh11x Pgam1 Phb1 Phkb Pkib Plekhg4 Pltp Pnma8b Polr3k Ppil6 Ppp1r16a Prmt2 Prpf40b Prps2 Psd2 Psma6 Pygo1 Raph1 Rbm3
Rdh10 Rere Rgma Rgs5 Rhoc Rhod Rimklb Rln3 RNASET2 Rnf103 Rnf111 Rnf166 Rnh1 Rpl37a Rps6 RSPH3 S100a1 S1pr3 Sall3 Saxo4 Cd36 Scrib Sec24a Selenon Sema3b
Sema6c Sergef Serpinb7 Slc10a4 Slc22a3 Slc24a5 Slc2a1 Slc30a4 Slc31a1 Slc32a1 Slc4a5 Slc6a1 Slc6a4 Slc72a1 SLCO6A1 Slit2 Smad5 Smpdl3a Smyd3 Snx32 Sod3 Sorbs3 Sostdc1 Sox2 Sox5
Sox9 Sp8 Spag16 Spag4 Spag6 Spata18 Spata24 St6galnac2 Stard13 Stard4 Steap1 Steap4 Stk17b Stk33 Susd2 Sycp2 Taf1d TAS2R41 TAZ Tbc1d8b Tcn2 Tcta Tekt1 Terf2 Tgfbr2
Timm17b Tjp3 Tm4sf1 Tmco1 Tmem176b Tmem204 Tmem212 Tmem232 Tmem47 Tmprss11a Tnfsf18 Tph2 Trp53 Trpm3 Tspan32 Tspan33 Ttc12 Ttll8 Ttll9 Tubgcp3 Ubap2 Ubr4 Ubxn10 Ucn Ulk4
Umod Usp19 Vapb Vcam1 Vit Vps4b Vwa3a Wdhd1 Wdr64 Wfdc2 Wrap53 Yars2 Zbtb2 Zbtb4 Zdbf2 Zfp639 Zfp69 ZNF566 ZNF616 ZNF799 Zscan29

Down-regulated or lower (421):
A1cf, Aadat, Abca12, Ace2, Adam11, Adam2, Alpi, Anapc11, Ankrd2, Apoa2, APOBEC3B, Apof, Apoh, Appbp2, Arhgap24, Arhgap30, Arid3a, Arl6, Arpp19, Arr3, Art1, Asb10, Asb11, Atp10b, Atp23,
Atxn7l3b, Bambi, Bcl2l13, Bet1l, Bhlha15, Bmp2k, C10ORF82, C14ORF39, C14ORF79, C15ORF48, C19ORF24, C19ORF40, C1ORF100, C1ORF123, C1ORF162, C1ORF53, C3ORF18, C6ORF15, C8a, C9ORF116, C9ORF43, Cabp4, Camk1d, Cpb1, Carhsp1,
Castor1, Cbx2, Ccdc12, Ccdc134, Ccdc154, Ccdc157, Ccdc17, Ccdc73, Ccdc9, Ccr5, Ccs, Cd302, Cd5, Cd96, Cdc20, Cdca5, Cdh19, Cdhr5, Cdk20, Cdkl3, Cenpm, Cep290, Cgrrf1, Cidec, Clca1,
Cldn17, Cldn18, Clrn1, Col7a1, Commd5, Cpa1, Cpt1b, Crabp2, Crlf1, Cryz, Cstf2t, Ctrc, Ctsw, Cwc15, Cwc27, Cwf19l1, Cxcl17, CXORF56, Cyb5r2, Cyp39a1, CYP4A22, Cysltr2, Dcaf17, Dcbld1, Dctpp1,
Ddx46, Dele1, Derl2, Dhx32, Dmrt1, Dmrt3, Dnm2, Gpt, Duoxa2, Ebp, Egln3, Eif1ad, Eif2b2, Eif3b, Eif4ebp2, Eif6, Epo, Ern1, Esrp2, Evpl, Extl3, F10, F2rl1, Fabp6, Fam110a,
Fam167b, Fam78a, Fam89b, Fam98a, Fancd2, Fbp1, Fbxl18, Fbxl20, Fbxo32, Fcamr, Fcrl1, Fgf6, Fgg, Fmo2, Fndc7, Ftsj1, Fzd1, Gabra5, Gbp4, Gdnf, Get4, Gja4, Gkn1, Gmppb, Gna15,
Gnrhr, Golga4, Gphb5, Gpr20, Gpr87, Grk1, Gsdmd, Gtsf1l, Guca2a, Guca2b, Hao1, Haus1, Haus7, Herc6, Heyl, Hhipl1, Hipk4, Hmgxb3, Hs2st1, Hscb, Hsd17b1, Hycc2, Icam2, Ift122, Igf2bp2,
Il13, Il17b, Il17f, Il17rd, Il18, Il1a, Il1rap, Il23r, Il31ra, Il36b, Il36g, Il5, Ip6k3, Irf2, Isx, Itgam, Itk, Itprid1, Itprip, Kif18b, Kif2b, Klhl10, Klk12, Klk8, Krt7,
Larp4b, Lcn8, Lenep, Lepr, Lhx6, Limk1, Lipg, Lipm, Lnx2, LOC728637, Lrp4, Lrrc40, Lrrc61, Lrrc66, Ltb4r1, Luc7l, Ly96, Lyg2, Lzts1, Mab21l3, Mad2l2, Mc1r, Mc2r, Med25, Mettl4,
Mfng, Mgam, Mid1, Miox, Morn2, Mrgprx1, Ms4a1, Mtmr2, Mtx1, Nmi, Mzt1, N4bp2l1, Nadsyn1, Nanp, Napepld, Nek7, Nfxl1, Nmrk1, Nnmt, Nol11, Npl, Tec, Nsun2, Nt5dc2, Nudt1,
Nudt13, Nudt9, Nxnl1, Nxph2, Obscn, Omd, OR11L1, OR1I1, OR2T8, Or51f2, Or52b2, Orc5, Oxgr1, P2ry12, Pacrgl, Padi6, Papolb, Parp2, Parp9, Pcdhb2, Pdcd1, Pdcd1lg2, Pde6a, Pdss2, Pdzk1,
Pex3, Pfas, Pfn3, Phospho2, Phtf1, Pip4k2a, Pkd1l3, Plec, Plpp5, Plscr1, Pold1, Polr1f, Polr2h, Pop1, Pou4f2, Pou4f3, Ppara, Ppp1r3g, Pros1, Prr5, Prss35, Ptgr1, Rab23, Rab27a, Rangrf,
Rbm12, Rbm20, Dsc1, Rcc1, Rcsd1, Reep4, Reep6, Riiad1, Riok2, Ripk1, Rnaseh2b, Zfp36, Rnf213, Rnps1, Rpap2, Rpl27, Rps6kb1, Rsph6a, Rtn2, Sack1e, Sash3, Satl1, Sds, Scamp2, Scgb1a1,
Scn3a, Sec14l3, Sele, SERHL2, Serpina6, Serpinb11, Sertad1, Sf3b3, Sfxn2, Shisa4, Slc12a4, Slc17a3, Slc23a1, Slc25a20, Slc30a8, Slc41a2, Smc5, Sost, Sowahd, Sp6, Spaca1, Spata9, Stox1, Svbp, Sycn,
Syncrip, Syngr4, Sypl2, Syt5, Taf4b, Tal2, Tap1, Tbc1d10a, Tbl3, Tcap, Tcl1, Thbs1, Tia1, Timm50, Tipin, Tktl2, Tlr6, Tm7sf2, Tmcc3, Tmem128, Tmem161b, Tmem167, Tmem38b, Tmigd1, Trarg1,
Trdmt1, Triap1, Trib2, Trim54, Trpa1, Tsga13, Tssk2, Ttc8, Twf1, Twsg1, Txnrd2, Uba1, Ube2e1, Ube2i, Ube2q2, Unc93a, Ung, Usp1, Usp43, Vma22, Vmo1, Vps37c, Vps54, Vrk2, Wdr19,
Wdr25, Xpo7, Xrcc2, Xrcc6, Yipf4, Yipf7, Zbtb10, Zbtb35, Zbtb8a, Zbtb8b, Zc3h12d, Zc3h18, Zc4h2, Zcchc24, Zdhhc11, Zfp14, Zfp638, Zfp90, Zpld1, Zscan20, Zwilch
